# other organism cell membrane

Organism: Rattus norvegicus
Source: Gene Ontology annotations
Aspect: cellular component
Evidence codes: IEA electronic annotation; ISO sequence orthology; ISS sequence or structural similarity

The cell membrane of a secondary organism with which the first organism is interacting.

Genes annotated directly (7):
- C5 (complement C5): is active in, ISS; ISO
- C8a (complement C8 alpha chain): is active in, IEA; ISO
- C9 (complement C9): is active in, ISS; ISO
- C8g (complement C8 gamma chain): is active in, ISO
- C6 (complement C6): is active in, ISO
- C7 (complement C7): is active in, ISO
- C8b (complement C8 beta chain): is active in, ISS; IEA; ISO

Identifier: GO:0044218
Parent terms: is a other organism part
